# Arl6ip5 (ADP-ribosylation factor-like 6 interacting protein 5)

Organism: Mus musculus
Source: TFLink, small- and large-scale evidence

Targets (2):
- Parp1 (poly (ADP-ribose) polymerase family, member 1)
- Xrcc1 (X-ray repair complementing 1)
